Mast cell, Endometrium, Endometrial Cancer
Homo sapiens, CellMarker 2.0

Cell Ontology: CL:0000097
Papers: Single-cell transcriptomic analysis of endometriosis provides insights into fibroblast fates and immune cell heterogeneity. Cell & bioscience 2021 (PMID 34233737)
Tissue: Endometrium
Condition: Endometrial Cancer

Marker genes (3):
- KIT (KIT proto-oncogene, receptor tyrosine kinase): reported as CD117; experiment (PMID 34233737)
- TPSB2 (tryptase beta 2): experiment (PMID 34233737)
- TPSAB1 (tryptase alpha/beta 1): experiment (PMID 34233737)
